GO term: serotonergic neuron axon guidance
Species: Homo sapiens
Database: Gene Ontology annotations
Description: The chemotaxis process that directs the migration of an axon growth cone of a serotonergic neuron to a specific target site in response to a combination of attractive and repulsive cues.
Identifier: GO:0036515
Synonyms: 5-HT axon guidance; serotonergic axon guidance
Parent terms: is a axon guidance
Child terms with annotated genes: chemoattraction of serotonergic neuron axon (1)
Aspect: biological process
Evidence codes: IEA electronic annotation; ISS sequence or structural similarity

Genes annotated directly (3):
- CELSR3 (cadherin EGF LAG seven-pass G-type receptor 3): involved in, ISS (occurs in hindbrain)
- FZD3 (frizzled class receptor 3): involved in, ISS (occurs in hindbrain); IEA
- VANGL2 (VANGL planar cell polarity protein 2): involved in, ISS (occurs in hindbrain); IEA

Further genes annotated to more specific terms (1):
WNT5A
